Pathway: phenylalanine, tyrosine and tryptophan biosynthetic pathway
Species: Rattus norvegicus
Database: Rat Genome Database Pathway Ontology annotations
Description: Those metabolic reactions involved in the synthesis of phenylalanine, tyrosine and tryptophan and which are intimately related. Although the body can not manufacture phenylalanine on its own, phenylalanine is the precursor of tyrosine. Phenylalanine together with tryptophan governs the release of an intestinal hormone - cholecystokinin.
Identifier: PW:0000075
Parent terms: is a amino acid metabolic pathway (KEGG)
Evidence codes: IEA electronic annotation

Genes annotated directly: IEA from KEGG (5):
Got1, Got2, Lao1, Pah, Tat
